PMC3102668-pone.0019774.s020.xls-LT8 Vs LT7-up Regulation-Human Gene
Homo sapiens, Enrichr library Rummagene signatures

Study: PMC3102668
Set type: gene sets mined from supplementary tables of open-access papers
Resource: https://rummagene.com/

Labelled up (31):
AFF3 AKIRIN2 ALDH1A1 ASNS CASP8 CHST10 CMPK1 CTNNA1 CUL4A EIF4G2 FSCN1 GNB2 GPD1 GPD1L HNRNPDL HSF1 ING4 KDR LDHA LRPPRC MLX PACSIN3 PIGC SLC37A4 STRAP
SYPL1 THY1 TMED2 TRIP12 UBE2E2 UBE2S
